ZBTB7B (zinc finger and BTB domain containing 7B)
Homo sapiens, TransmiR v3, ChIP-seq

Level 1: binding at a predicted promoter (57):
- hsa-mir-548v
- hsa-mir-1289-1
- hsa-mir-3064
- hsa-mir-6724-1
- hsa-mir-11401
- hsa-mir-3921
- hsa-mir-4633
- hsa-mir-3927
- hsa-mir-3680-2
- hsa-mir-6775
- hsa-mir-621
- hsa-mir-5047
- hsa-mir-3193
- hsa-mir-339
- hsa-mir-12136
- hsa-mir-1302-10
- hsa-mir-1301
- hsa-mir-4503
- hsa-mir-6744
- hsa-mir-1302-3
- hsa-mir-7-3
- hsa-mir-4648
- hsa-mir-6790
- hsa-mir-4793
- hsa-mir-130a
- hsa-mir-657
- hsa-mir-4678
- hsa-mir-5093
- hsa-mir-1199
- hsa-mir-6080
- hsa-mir-8075
- hsa-mir-6724-3
- hsa-mir-326
- hsa-mir-6753
- hsa-mir-12128
- hsa-mir-3648-1
- hsa-mir-10401
- hsa-mir-4642
- hsa-mir-6787
- hsa-mir-608
- hsa-mir-4728
- hsa-mir-885
- hsa-mir-6887
- hsa-mir-5696
- hsa-mir-194-2
- hsa-mir-606
- hsa-mir-3675
- hsa-mir-1271
- hsa-mir-586
- hsa-mir-4785
- hsa-mir-548b
- hsa-mir-6859-2
- hsa-mir-4680
- hsa-mir-1250
- hsa-mir-192
- hsa-mir-6885
- hsa-mir-338

Level 2: binding at a promoter supported by high-throughput data (30):
hsa-mir-1273d hsa-mir-1278 hsa-mir-1537 hsa-mir-1908 hsa-mir-208b hsa-mir-3115 hsa-mir-3128 hsa-mir-3150a hsa-mir-4308 hsa-mir-4485 hsa-mir-4748 hsa-mir-4777 hsa-mir-4786 hsa-mir-499a hsa-mir-5001 hsa-mir-5009 hsa-mir-5010 hsa-mir-5094 hsa-mir-548at hsa-mir-562 hsa-mir-638 hsa-mir-6516 hsa-mir-6766 hsa-mir-6793 hsa-mir-6859-3
hsa-mir-6864 hsa-mir-6865 hsa-mir-6879 hsa-mir-7111 hsa-mir-762
